red light photoreceptor activity
Aspergillus nidulans FGSC A4, Gene Ontology annotations

The function of absorbing and responding to electromagnetic radiation with a wavelength of approximately 660nm. The response may involve a change in conformation.

Identifier: GO:0031517
Parent terms: is a red or far-red light photoreceptor activity
Aspect: molecular function
Evidence codes: IDA direct assay

Genes annotated directly (1):
- fphA (protein fphA): enables, IDA PMID:16243030
